shc
Homo sapiens, Harmonizome dataset GeneRIF Biological Term Annotations

Set type: biological term
Association: gene-biological term associations from literature-supported statements describing functions of genes
Measurement: association by literature curation

Genes (54):
- AKT1 (AKT serine/threonine kinase 1)
- ALK (ALK receptor tyrosine kinase)
- APP (amyloid beta precursor protein)
- CD81 (CD81 molecule)
- CD9 (CD9 molecule)
- CSK (C-terminal Src kinase)
- DOK3 (docking protein 3)
- DOK6 (docking protein 6)
- EGF (epidermal growth factor)
- EGFR (epidermal growth factor receptor)
- EPHA2 (EPH receptor A2)
- ERBB2 (erb-b2 receptor tyrosine kinase 2)
- ERBB4 (erb-b2 receptor tyrosine kinase 4)
- ESR1 (estrogen receptor 1)
- FGFR2 (fibroblast growth factor receptor 2)
- GRB2 (growth factor receptor bound protein 2)
- HGF (hepatocyte growth factor)
- IGF1 (insulin like growth factor 1)
- IGF1R (insulin like growth factor 1 receptor)
- IL15 (interleukin 15)
- IL21 (interleukin 21)
- INPPL1 (inositol polyphosphate phosphatase like 1)
- INSR (insulin receptor)
- IRS1 (insulin receptor substrate 1)
- ITGAV (integrin subunit alpha V)
- ITGB1 (integrin subunit beta 1)
- ITGB3 (integrin subunit beta 3)
- JAK3 (Janus kinase 3)
- LCK (LCK proto-oncogene, Src family tyrosine kinase)
- MAPK1 (mitogen-activated protein kinase 1)
- MAPK3 (mitogen-activated protein kinase 3)
- MET (MET proto-oncogene, receptor tyrosine kinase)
- MIRLET7A1 (microRNA let-7a-1)
- MTOR (mechanistic target of rapamycin kinase)
- NTRK1 (neurotrophic receptor tyrosine kinase 1)
- PIK3CG (phosphatidylinositol-4,5-bisphosphate 3-kinase catalytic subunit gamma)
- PIK3R2 (phosphoinositide-3-kinase regulatory subunit 2)
- PLSCR1 (phospholipid scramblase 1)
- PTEN (phosphatase and tensin homolog)
- PTK2 (protein tyrosine kinase 2)
- PTPN11 (protein tyrosine phosphatase non-receptor type 11)
- PTPRE (protein tyrosine phosphatase receptor type E)
- PTPRO (protein tyrosine phosphatase receptor type O)
- RAC1 (Rac family small GTPase 1)
- RAI1 (retinoic acid induced 1)
- RET (ret proto-oncogene)
- RPS6KB1 (ribosomal protein S6 kinase B1)
- SHC1 (SHC adaptor protein 1)
- SHC3 (SHC adaptor protein 3)
- SHC4 (SHC adaptor protein 4)
- SIRPA (signal regulatory protein alpha)
- SRC (SRC proto-oncogene, non-receptor tyrosine kinase)
- SYK (spleen associated tyrosine kinase)
- VEGFA (vascular endothelial growth factor A)
